ZDHHC17
Homo sapiens, Harmonizome dataset Pathway Commons Protein-Protein Interactions

zinc finger, DHHC-type containing 17.  (NCBI Entrez Gene Database, 23390)

Link: http://www.ncbi.nlm.nih.gov/gene/23390
Set type: interacting protein
Association: protein-protein associations from low-throughput or high-throughput protein-protein interaction data
Measurement: association by data aggregation

Genes (208):
SEMA4G, CNKSR1, SLC9A9, PHF5A, STK3, BCAS3, GATA1, TXNDC12, H3C2, PIK3R1, ZSCAN9, ZNF597, SNAP23, FAM135B, FUT9, GPM6A, RAB39B, KRAS, H2BC9, KRTAP11-1, TXNDC15, KRTAP9-2, EYA3, RUBCNL, OPTN,
HTT, GABPB1, IFT57, STK25, TIGD1, TMEM115, C20orf141, MIIP, MSRB2, PDZK1IP1, YTHDF3, PPP2R5E, USP18, ANKRD50, ZFP2, SLX9, EEF1G, SYT1, OTUD7B, QRICH1, ZFYVE19, STX16, FEZ2, ARFGAP3, LMAN2L,
USP32, FBH1, SETDB1, ANXA11, SMARCB1, KIAA0408, ACTR1B, CHMP1A, TMCC1, GOLPH3L, ZCCHC17, PPP1R21, UBC, HBG2, KLK8, FUT2, VSX2, CDSN, EIF3E, CNDP2, TMC6, ATF2, ELAVL1, SCNM1, BTF3,
TMTC1, PBRM1, TUT7, RBM5, LRRC45, ABCG4, LY6G6C, BAIAP2, GSK3A, LIN28A, SNAP25, CTHRC1, SREBF2, E2F8, SP2, IFT20, TOX, NEBL, COG3, CBS, RANGRF, SLC1A3, LCA5L, HLA-A, OFCC1,
KNSTRN, HOXA3, ZNF624, LGALS9C, CNP, CAPN2, TPGS2, SKA3, ZNF333, ZFP36, CCDC120, WASF2, MYOZ2, MRFAP1, PABIR3, LASP1, SPRY4, TNFSF10, KHDC4, SHOX2, GAD2, HECTD3, TTC23, FOXD4L6, YIF1A,
SNW1, NFYC, SRSF4, DAXX, CIB1, JMJD7, CSTA, DR1, CCDC7, ALKBH3, AK3, EEF1A1, TEAD1, ASIC4, NFATC2IP, RCAN3, APBB1IP, CDCA7L, CSNK1D, NPFF, GRB10, RIC8A, DLG4, MLH3, TAF8,
EXOSC9, THAP7, DALRD3, SPRED2, RAD51, ZNF341, FAM9A, STN1, SUMF2, WDR20, ASF1A, RNF20, SF3A3, HLA-DRB3, WAC, MYBPHL, ERCC6L, TMEM186, MSANTD3, C1orf216, SPRED1, PLEKHB1, FTL, GOLGA2, GPR135,
DIXDC1, AIDA, GABPB2, PDE4D, RSBN1L, RAP1B, PPTC7, MRFAP1L1, AHDC1, RNF38, DELE1, PRMT5, CTCFL, EVL, INPP5D, CLRN3, DTX3, MANF, NCBP1, RIMS3, PDPK1, OTX2, TRIP10, BEX2, KRT17,
HMBS, UBE2K, TNFAIP1, UBAC1, SOX14, SLC25A31, ODF2, DLK1
